Organism: Mus musculus
Source: Enrichr library Allen Brain Atlas
Set type: genes expressed above or below the brain average in a brain structure
Resource: http://www.brain-map.org/

Up-regulated or higher (301):
Sdk2, Ccn3, Pum1, Trak2, Ern1, Atp1a1, Fzd6, St6gal2, Psmb6, Htatip2, Dusp7, Dedd, Cxcl12, Tmem196, Igsf21, Ets2, Cdkn1a, Pde7a, Cox19, Dusp6, Rnpep, Arhgap32, Nipal3, Atl1, Wwox,
Alg10, Ints7, Sephs1, Psmd1, Copz1, Zfp655, Mbip, Tollip, Med11, Adam10, Nt5dc1, Snupn, Camk1, Srr, Clcf1, Tet2, Rab11fip4, Msl3, Ccl5, Slc49a4, Fxyd5, Usp37, Ndufc2, Stk11, Nhp2,
Ncapg2, Adrb1, Pcdha4, Sulf2, Creg2, Hspa4, Rell1, Ppp2r1a, Slc25a47, Ptp4a3, Abcb11, Tle4, Gata1, Inppl1, C19ORF68, Ptgs1, Hk1, Ppid, Dyrk1a, Slc35f1, Hivep1, KIAA1244, KIAA1462, C1galt1c1, Cdipt,
C8ORF58, Crkl, Mefv, Mmp16, Syt7, Asap2, Pik3r1, Imp4, Fmn2, Ypel1, Pef1, TAS2R10, Mars1, Chic2, P4ha1, Mfn2, Syngr1, Mtmr6, Gmpr, Ipo5, Psmd2, Tspan14, Gabrr2, C14ORF80, Rprm,
Satb1, Rgs20, Dnmt1, Slc3a2, Csmd1, Arhgdia, Cdh11, Septin9, Numbl, Mdga2, Exoc1, Kcnh7, Kcnb2, Ppp2r2c, Tmed1, Abcd1, Gpr82, Chsy3, Nfatc1, Zdhhc9, Psd3, Wdr12, Dnttip1, Gpr139, B3galt2,
Svop, Tmem238, Stc1, Gtf3c1, Zfp287, S1pr3, Asap1, Rer1, Snw1, Sft2d1, Cnrip1, Rapgef1, Slc30a5, KIAA1217, Dnase1l3, Rpl5, Myl4, Slc4a10, Nsd3, Nr4a1, Ezh1, Trmt1, Dicer1, Nasp, Rpl7l1,
Fam131b, Mphosph10, Ube2k, Dpys, Zfp365, Tsn, Ptp4a1, Sec24c, Wnt10a, Ppme1, Nhlrc3, Spock1, Rbm17, Krt80, Rab22a, Far1, Add1, Tyro3, Rgs11, Syn1, Hgs, SAA2-SAA4, Cyfip2, Reg4, Taf15,
Cwh43, ZNF839, Csnk2a1, Col5a1, Serinc2, Wasf1, Satb2, Dlgap4, Epn2, Dusp3, Smpd1, Tmem121, Gng12, Eea1, Hnmt, Dkk3, Tada3, Gpr65, Rxrg, Agpat4, Cdh10, C19ORF57, Vhl, Sgtb, Tnpo2,
Pemt, Adnp, Prkag2, Per1, Pamr1, Grik3, Wnt16, Aldh1b1, Insig2, Rai14, Fbln2, Tbr1, Psip1, Tmem64, Azin1, Prickle1, Slc13a2, Dkk1, Ntaq1, Grm3, Aimp1, Sstr4, Slc1a2, Tbc1d24, Dcun1d5,
Frmpd4, S100a6, Leng9, Ephb6, Arid3b, Grk3, Cdk13, Col23a1, Gdf5, Chrna2, Bub1b, Pex26, Eapp, Arhgap25, Hrh1, Doc2a, Kctd20, Afg2a, Rock2, Tmem63c, Hip1r, Apba2, Sgms1, Mbd5, Slc17a4,
Nags, Asb7, Cxadr, Cort, Ccn2, Man2b2, Tmem50a, Actr8, Gfra2, Hs3st2, Slc15a4, Morn1, Tulp3, Ccdc124, Sla, Btrc, Gata2, Kcnip3, Dip2b, Cic, Golm2, Pik3cb, Slc2a3, Hmgxb3, Tnr,
Wipi2, Tmem74, Isg20l2, Neu1, Col12a1, C2ORF44, Epcam, Rasal1, Rnasel, Pnrc1, Jup, Ldhc, Bsn, Prss12, Dnaaf10, Spaca4, Ndst1, Adgrf1, Abhd2, Wipf2, Herc4, Rab26, Khdrbs3, Bmp3, Prnp,
Cxcr4

Down-regulated or lower (300):
Dcdc5 Pappa2 Card9 Znhit6 Cep350 Epha1 Tmco4 ZNF566 Zdhhc20 C4ORF50 Ncr1 Fmn1 Cited1 Kcne2 Morn2 C6ORF211 Kank2 Cfi Cubn Il6st Bmp6 Gbp7 Lctl Med31 Slamf6
Hnf1b Sft2d2 Mgarp Ace Sdr42e1 Adamtsl4 C19ORF47 Fbn1 Gckr Icam4 Trim28 Renbp Elovl5 Kctd19 Rec8 CYP2F1 Taf4b Ptgis Gpr18 Vars2 Cckar Srgap1 Btd Nop53 TAS2R1
Spo11 Gpld1 Hgsnat Pou2af1 Exosc3 Agmat Nfkbie Il1r1 Atp13a4 Ets1 As3mt Megf11 Il2rb Amy2b Dnajc1 Lamb2 Tacr3 Zfp69 Ppcs Pgr Rpl12 Sdsl Ankrd29 Orc3 Vdr
Ccdc137 Zfp512 Gfi1b Sgcg Tbrg4 Gpc5 Patl2 Efcab9 Fshb L3mbtl3 Txlna Samd4 Adgrg3 Zfp473 Katna1 Arhgap9 Ido1 Izumo3 Or4d5 Zfp521 Dennd1b Greb1 Aebp1 Hlx Lax1
Pkp2 Fbln1 KIAA2022 Kirrel1 Abhd3 Dpy19l4 Isoc1 Jund Eef2kmt Lama1 Casq1 Cdh22 Nuak2 Arhgap30 N4bp2 Cyp26b1 Nid2 Aktip Col5a3 Nutf2 Rpa2 Lias Mrpl35 Slc7a13 Tram1l1
Pkd2l1 Dmc1 Rbpms2 Tmprss11d Gldn Nmu Papss2 Nup43 Pgm3 Vps13c Ttll3 Wnt1 Mcat Tmcc2 Itgae Antxr1 Tmem205 Ccdc54 Yars1 Pla2g7 Tie1 Gbp6 Spag4 Hc Frg1
Bcl7c Rab43 Chsy1 Or4m1 Prelp Slco4a1 Slc26a2 Ifnk Ddx31 Slc6a9 Pdc Ripply2 Lim2 Nr2e3 Htra2 Zbbx Ampd2 Dpm3 Cbr1 Cachd1 C17ORF50 Foxd3 Sntb1 Syce3 Dnaaf19
Hspb8 Plaat3 Castor1 Copb2 Serping1 Ldoc1 LOC100130301 Ccdc63 Mrps35 Smpdl3b Col11a1 Nynrin Plpp2 UGT1A3 Glp1r Tat C8ORF4 C1ORF194 Angptl1 Limk1 Arrdc1 Ephx1 Hlcs Rcan3 CCDC169-SOHLH2
Slc41a3 Kptn Ppox Gtf2h4 Pou2af3 Haus8 Zcwpw2 Tbc1d2b Cdkn2d Prmt7 Ubxn11 Prlr Ptafr Slc4a2 Dhrs7c C1ql2 Ifng Dlx5 Smo C1ORF35 Tmprss5 Mlxipl C14ORF37 Grin2d Clic6
Gcgr Reep4 Pard3 Chlsn Mcc Adamts3 Cav1 Slc34a2 C12ORF71 Ston1 Gck Or13d1 Fmo4 Crot Birc7 Galnt1 Impg1 Dscam Hemk1 Rnf115 Lyrm1 Nxn Kmt5c C8b Raf1
Csad Ciao1 Afp Ddx60 Ltbp3 Gpr108 Gucy2f Spag6 Il12rb2 Spg7 Cox18 Smtnl2 Cytl1 Hes7 Itih2 Dus4l LOC100129924 Rhod Tarm1 Angpt2 Optn Nfam1 Suox Ephx3 Ube2f
Sigmar1 KIAA1522 Nipsnap3a Efemp2 Stard10 Ehd4 Rab27a Gbp4 Eci2 Zup1 Ephb4 Slc29a1 Apcs Qprt Tekt4 Cysltr1 Mepe Tmem120b Grhpr Rcl1 Apeh Slc27a2 Plac1 Prss41 Csnk1g3

Gene list: Infralimbic area, layer 6a
